bone development
Gallus gallus, Gene Ontology annotations

The process whose specific outcome is the progression of bone over time, from its formation to the mature structure. Bone is the hard skeletal connective tissue consisting of both mineral and cellular components.

Identifier: GO:0060348
Parent terms: is a animal organ development; part of skeletal system development
Child terms with annotated genes: deltoid tuberosity development (1); bone marrow development (4); bone morphogenesis (27); bone maturation (5); bone cell development (2); bone growth (16); mesenchymal cell differentiation involved in bone development (1)
Aspect: biological process
Evidence codes: IBA biological aspect of ancestor; IEA electronic annotation; ISS sequence or structural similarity

Genes annotated directly (6):
- TGM2 (transglutaminase 2): involved in, ISS
- OPTC (opticin): involved in, IBA
- OGN (osteoglycin): involved in, IBA
- BGLAP (bone gamma-carboxyglutamate protein): involved in, IEA; IBA
- CTDSPL2 (CTD small phosphatase like 2): involved in, ISS
- EPYC (epiphycan): involved in, IBA

Genes annotated directly: involved in, IEA (18):
A0A8V0ZS95, A0A8V0ZYL9, BGLAPL, BMP2, BMP6, BMPR1B, FGF8, LRP5, MAPK11, MYOC, P3H1, PLS3, RPL13, SH3PXD2B, STC1, SULF1, SULF2, WISP1

Further genes annotated to more specific terms (36):
ADAMTS12, ANXA2, ATF2, ATG9A, BMP4, CER1, CYP26B1, DDR2, DLX5, FBLN5, FOXP1, FREM1, IGF1, INPPL1A, LEPR, LRRC17, MBTPS2, MMP13, NPPC, NPR2, OSTN, P2RX5, PHOSPHO1, PTPRC, RAB23,
RANBP3L, SBDS, SDC3, SEMA4D, SFRP4, SHH, SOX9, TF, TRPV4, TSKU, TWIST1
